monocarboxylic acid catabolic process (GO:0072329)
Caenorhabditis elegans, WormEnrichr library Coexpression Predicted GO Biological Process 2018

Set type: genes predicted for the term from their co-expression with genes already linked to it

Genes (152):
aagr-1, aagr-2, abhd-3.1, ace-2, acl-12, acl-7, acox-1.1, acox-1.6, acox-3, acy-4, aex-1, asp-4, avr-15, B0303.11, B0395.3, bas-1, bcat-1, C01B10.3, C17C3.1, cat-4, catp-3, catp-7, cdr-2, cnnm-2, cpt-2,
cpt-5, cpz-2, cth-2, ctl-1, ctl-2, cyp-33A1, cyp-33C7, cyp-34A8, cyp-34A9, D2021.4, D2030.2, D2063.1, daf-22, decr-1.1, dhp-1, dhs-21, dhs-28, dlk-1, ech-4, ech-8, ets-9, F25E2.3, F26A3.4, F35F10.1, fat-2,
fat-5, fat-6, fbl-1, fbp-1, fbxl-1, fshr-1, ftn-1, ftn-2, gba-1, gcp-2.1, glc-1, glna-1, glna-2, glo-4, gob-1, gpd-2, gpd-3, gpdh-2, gst-42, hacl-1, haf-7, hgo-1, hpd-1, itr-1, jun-1,
K05B2.4, K07E1.1, K07E3.4, kin-16, kmo-1, kynu-1, lfe-2, lgmn-1, lin-18, lonp-2, mak-1, maoc-1, mdh-1, mecr-2, ncr-1, nekl-2, nhr-69, nhr-8, nhr-80, nhx-4, nlp-40, nrf-5, pah-1, pbo-4, pck-2,
pcp-1, pgp-11, pgp-3, pmt-1, ppm-2, pqm-1, prdh-1, prk-1, prx-11, prx-13, prx-5, prx-6, psd-1, pxl-1, pyk-2, qdpr-1, R07E3.1, R07E3.4, R08F11.1, R09F10.1, R11F4.1, saeg-1, sek-4, slc-17.4, slc-17.6,
sma-10, sma-4, spl-3, sptl-1, srdh-1, srp-6, sta-2, sulp-8, swt-1, tdo-2, tmem-135, trak-1, ttm-2, upb-1, vglu-2, vha-6, Y105C5A.24, Y32F6A.4, Y32F6A.5, Y32F6B.1, Y47G6A.5, Y4C6B.2, Y51A2D.13, Y70G10A.3, Y92H12A.2,
zipt-2.1, ZK550.6
